Organism: Xenopus laevis
Source: Gene Ontology annotations
Aspect: biological process
Evidence codes: ISS sequence or structural similarity

Genes annotated directly (1):
- smyd5.L (SMYD family member 5 L homeolog): acts upstream of or within, ISS

GO term: regulation of stem cell division
Any process that modulates the frequency, rate or extent of stem cell division.
Identifier: GO:2000035
Synonyms: regulation of stem cell renewal
Parent terms: is a regulation of cell division
Regulates: regulates stem cell division
